Organism: Mus musculus
Source: Gene Ontology annotations
Aspect: biological process
Evidence codes: ISO sequence orthology

Genes annotated directly (1):
- Myo19 (myosin XIX): acts upstream of or within, ISO

GO term: mitochondrion migration along actin filament
The directed movement of a mitochondrion along a microfilament, mediated by motor proteins.
Identifier: GO:0034642
Synonyms: mitochondrial migration along actin filament; mitochondrial migration along microfilament; mitochondrial migration, actin-mediated; mitochondrion migration along microfilament; mitochondrion transport along actin filament
Parent terms: is a actin filament-based movement; is a establishment of mitochondrion localization; is a actin filament-based transport
